# Niemann-Pick Disease, Type C

Organism: Homo sapiens
Source: Enrichr library DisGeNET
Set type: genes associated with a disease
Resource: https://www.disgenet.org

Genes (76):
MMP1, CYP2B6, LIPA, MAP3K8, ROBO3, TOP2A, IGFBP6, SULT1E1, CDKN2A, GDE1, BECN1, CDCA5, PTGS2, KDR, PLAAT4, EGR1, CDK4, TFAP2A, TERT, SMUG1, IL12A, PIK3CA, APOE, LDLR, ABCB1,
VEGFA, FATE1, DAP, CDK10, HDAC2, ANXA6, FCN2, MICE, MIR663A, IFNG, RIGI, ANXA1, NPC2, NPC1, ERCC1, RASSF1, DAPK1, LINC01193, PTPN12, PDLIM7, CD163, OSCP1, SMPD1, ARF6, CDK5R1,
UPK3B, CCN2, SFRP1, RTRAF, MAPT, BACE1, MIR31, CDK5, PSMB9, FGF2, TYMP, ABCA1, FN1, POSTN, TRAF1, MIR10B, HLA-A, IL1A, ATP7B, TNF, GCHFR, APP, ULK1, MNAT1, AMACR,
FASN
